# PMC6726650-41467 2019 11910 MOESM5 ESM.xlsx-down A673 Sh4 Vs A673 scr-Unnamed 7

Organism: Homo sapiens
Source: Enrichr library Rummagene signatures
Set type: gene sets mined from supplementary tables of open-access papers
Resource: https://rummagene.com/

Labelled down (286):
DSP SUSD5 SYNPR CAVIN3 OR1A2 MICB RGS2 ANGPTL1 RGS18 CALHM2 TMEM169 FAM110C BTBD17 APOBEC3D PRR35 PITX2 ARHGAP31 SSX5 SNTB1 GAL SSX2B EGR1 LBH SLC18B1 NPY5R
PRSS12 FAM169A OR1A1 PAX1 SSX2 SSX8P CRABP1 OR52I1 SCRG1 PAPLN GRB14 ACSL1 PRDM5 LTBP1 TFPI2 MAPK4 ST6GALNAC3 CORO2A PTPRZ1 ATP11A TPD52L1 SPRR2B NEK4 APBA2 HOXB5
CES1P1 SLC16A4 FREM2 SYBU STOX2 PCDH20 NR0B1 BAIAP2L1 LIN28B CYP3A5 PDE10A MLC1 NLGN1 SLC12A2 CDH10 CYP4V2 GLIPR1 FGD4 LY96 AHR CD9 KRTAP9-8 SAA1 KRT18 DNAH10
KRTAP9-7 ARAP3 ITGA8 BCHE NTS ISL2 KIF21A ALDH1A1 JAZF1 PLAC1 PRKCZ HSPA2 RGS7BP BTBD16 FUT9 CA8 LITAF NEMP2 DPP4 KRTAP9-4 PTN SAA2 AIF1L MICA NKAIN3
SPRR2F TIAM1 ADGRE2 PAPSS2 LRRC34 GPR37 UNC80 CYBA STRA6 ZDHHC23 CSGALNACT1 STYK1 APOBEC3H ST8SIA1 ZEB1 ADGRE5 SSX4B TGM2 DNAH14 GPR160 VAV1 CPT1C EPHA7 FUCA2 GIPC3
ELOVL2 SLC10A1 MMP11 SPRR2D MEF2C NUAK2 TBX1 NFE2L3 CLCN4 JCAD ARMCX1 EHBP1L1 FHL2 ITGA6 APOC1 CASP1 SLITRK6 MYO16 HKDC1 CARMIL1 TMEM144 RAB7B RNF135 HDAC9 TIMP3
SNX7 ADH1A CDC42EP1 PDLIM3 MCEMP1 RSPO3 TWIST2 ADGRB3 AREG SERPINB2 HEBP2 CSTA PALM3 IL1B SPRR2A GPC3 IGFBP3 CHRNA5 PLSCR4 BACE2 CLDN11 CNTN6 GATM SPRR2E TMTC1
PAWR LEF1 PDE8B FAM111A TMEM71 AMER2 EGF TMEM184A CYP3A43 ADH1B CDH23 BMP6 KRTAP9-3 ENKD1 SPRR2G SSX1 PATJ TNIP3 GUCA2A SPHKAP PCOLCE2 ADH1C TRIM71 TMEFF2 CCN1
CCDC149 PLAC9 NPY NDNF APOBEC3B HGD MAL KRT84 NPY1R MFAP5 SLC25A4 ADAMTS4 TCIRG1 EPAS1 APOBEC3G GLIPR1L2 PHACTR1 TPM2 FGF12 SSX9P EFCAB3 FAM234A TNFSF13B MEST FOXF2
SPP1 IFIH1 MFAP3L ACOT12 ADARB2 SNTG1 DMD RGS1 CTSC TNFAIP6 ENPP3 TRIML2 PAQR5 SSX3 CES1 ANO3 HBEGF CD109 IL12A MROH2B EXOC3L4 LPL GCA DACH1 PRKG1
CYP1B1 KRTAP9-9 F11R CHSY3 APOBEC3F EFEMP1 SSX7 MORC1 CYP2J2 WTIP CLGN PARP8 CLEC11A UNC5D SSX4 CMTM8 PLK2 KRTAP9-2 RGS5 LGI2 MCTP1 NHS RCN3 SSX6P ABCD2
SLC7A8 CMKLR1 ISM2 CXADR GJA1 COL2A1 KRTAP9-6 NRG2 MGST1 OR52I2 SLC44A1

Study: PMC6726650
